# carious teeth

Organism: Mus musculus
Source: Mouse Genome Informatics, Mammalian Phenotype annotations of single-gene genotypes

formation of cavities in the teeth due to a multifactorial bacterial infection that causes demineralization and destruction of the hard tissues of the teeth (enamel, dentin and cementum), usually by production of acid by bacterial fermentation of the food debris accumulated on the tooth surface

Genes whose perturbation gives this phenotype (1):
- Notum (notum palmitoleoyl-protein carboxylesterase): Notum<Gt(OST172035)Lex>/Notum<Gt(OST172035)Lex> PMID:26926082

Identifier: MP:0030101
Synonyms: caries; dental caries; dental cavities; tooth cavities; tooth decay
Parent terms: is a abnormal tooth morphology
